atp2a2
Homo sapiens, Harmonizome dataset GeneRIF Biological Term Annotations

ATPase, Ca++ transporting, cardiac muscle, slow twitch 2. This gene encodes one of the SERCA Ca(2+)-ATPases, which are intracellular pumps located in the sarcoplasmic or endoplasmic reticula of muscle cells. This enzyme catalyzes the hydrolysis of ATP coupled with the translocation of calcium from the cytosol into the sarcoplasmic reticulum lumen, and is involved in regulation of the contraction/relaxation cycle. Mutations in this gene cause Darier-White disease, also known as keratosis follicularis, an autosomal dominant skin disorder characterized by loss of adhesion between epidermal cells and abnormal keratinization. Alternative splicing results in multiple transcript variants encoding different isoforms. [provided by RefSeq, Oct 2008] (NCBI Entrez Gene Database, 488)

Set type: biological term
Association: gene-biological term associations from literature-supported statements describing functions of genes
Measurement: association by literature curation

Genes (3):
AGT ATP2A2 SP1
